Organism: Homo sapiens
Source: Harmonizome dataset Pathway Commons Protein-Protein Interactions
Set type: interacting protein
Association: protein-protein associations from low-throughput or high-throughput protein-protein interaction data
Measurement: association by data aggregation

Genes (963):
AARS1, ABCF1, ACACA, ACIN1, ACLY, ACOT11, ACOT13, ACOT9, ACTBL2, ACTN4, ACTR3, ADRM1, AFDN, AGBL1, AHNAK, AIFM1, AIMP1, AIMP2, AKAP1, AKAP8, AKR1C1, ALDH1B1, ALDOA, ALYREF, ANO5,
ANP32B, ANXA1, ANXA2, AP1B1, AP2A1, AP2A2, AP2B1, AP2M1, AP2S1, AP3B1, AP3D1, AP3M1, AP3S1, APOB, APOBEC3C, APOE, ARF6, ARHGEF1, ARHGEF2, ARL2, ARMC8, ARPC3, ARPC4, ARRB1, ASCC2,
ASCC3, ASF1A, ASF1B, ASPH, ATAD3A, ATP2A2, ATP2B4, ATP5F1A, ATP5F1B, ATP5F1C, ATP5F1D, ATP5PB, ATP5PD, ATP6V0A1, ATP6V0A2, ATP6V1B2, ATP6V1D, BAG2, BAG6, BAIAP2, BCAS2, BCLAF1, BDH2, BMP2K, BMS1,
BOLA2, BROX, BTF3L4, BUD23, BYSL, BZW2, C1orf35, C1QBP, CACYBP, CADM1, CAND1, CANX, CAP1, CAPRIN1, CAPZA1, CAPZB, CAVIN1, CAVIN3, CBX3, CCAR1, CCDC86, CCT2, CCT3, CCT4, CCT5,
CCT6A, CCT7, CCT8, CD81, CDC42, CDC5L, CDH1, CDK2AP1, CELF2, CEP76, CFL1, CHCHD1, CHLSN, CIRBP, CKAP4, CKAP5, CLIC2, CLIC5, CLNS1A, CLTB, CLTC, CLU, CNBP, CNN2, CNOT1,
CNP, COL17A1, COMT, COPB1, COPE, COPS5, CORO1B, CORO1C, CPNE1, CPSF1, CPSF2, CPSF6, CPSF7, CPT1A, CSDE1, CSNK1A1, CSNK2A1, CSNK2A2, CSNK2B, CSTA, CSTF3, CTCF, CTNNA1, CTNNA2, CTNNB1,
CTNND1, CUL1, CUL3, CWC22, CWC27, CWF19L1, DAB2, DAP3, DARS1, DAZAP1, DBR1, DCAF1, DDB1, DDOST, DDRGK1, DDX1, DDX17, DDX18, DDX21, DDX23, DDX27, DDX28, DDX3X, DDX47, DDX5,
DDX50, DDX54, DDX55, DDX56, DDX6, DHCR24, DHX15, DHX16, DHX30, DHX9, DIAPH1, DIMT1, DKC1, DLD, DMAC2L, DNAJB1, DNAJC13, DNAJC9, DPY30, DRG1, DUS3L, DYNLL1, E2F1, ECPAS, EEF1B2,
EEF1D, EEF1G, EEF2, EFTUD2, EGFR, EIF1AX, EIF2AK2, EIF2B2, EIF2B4, EIF2S1, EIF2S2, EIF2S3, EIF3A, EIF3B, EIF3C, EIF3D, EIF3E, EIF3F, EIF3G, EIF3H, EIF3I, EIF3J, EIF3K, EIF3L, EIF3M,
EIF4A1, EIF4A3, EIF4B, EIF4G1, EIF4H, EIF5, EIF5B, ELAVL1, EMG1, ENO1, ENY2, EPB41, EPB41L1, EPB41L2, EPB41L3, EPN1, EPRS1, EPS15, ERBB2, ERH, ERLIN2, ESF1, ESYT1, ESYT2, EWSR1,
EXOSC4, EXOSC5, EXOSC6, FAM120A, FAR1, FARSB, FASTKD2, FAU, FBL, FDFT1, FEN1, FERMT3, FGFBP1, FIP1L1, FLNA, FLNB, FLOT1, FLOT2, FMR1, FN1, FSCN1, FUBP1, FUBP3, FUS, FXR1,
G3BP1, G3BP2, G6PD, GADD45GIP1, GALE, GAR1, GART, GDI2, GEMIN5, GFER, GID8, GLRX3, GLUD1, GMPS, GNAI3, GNL2, GNL3, GPATCH4, GPATCH8, GRWD1, GSTK1, GSTO1, GSTT1, GTF2I, GTF3C1,
GTF3C2, GTF3C4, GTF3C5, GTPBP10, GTPBP4, H1-0, H1-1, H1-10, H1-5, H2AC1, H2AZ2, H2BC11, H2BC12L, H4C6, HACD3, HADHA, HADHB, HARS2, HDAC1, HDLBP, HEXIM1, HIKESHI, HLA-A, HMGA1, HMGB1,
HMGB2, HNRNPA0, HNRNPA1, HNRNPA2B1, HNRNPA3, HNRNPAB, HNRNPC, HNRNPD, HNRNPDL, HNRNPF, HNRNPH1, HNRNPH2, HNRNPK, HNRNPL, HNRNPM, HNRNPR, HNRNPU, HNRNPUL2, HP1BP3, HPSE, HSD17B4, HSP90AA1, HSP90AB1, HSPA12A, HSPA1B,
HSPA2, HSPA5, HSPA8, HSPA9, HSPB1, HSPG2, IARS1, ICAM1, IDI1, IFI16, IGF2BP2, IGF2BP3, IGF2R, IGSF8, ILF2, ILF3, ILK, IMP3, IMPDH2, IPO4, IPO5, IQGAP1, ITGA4, ITGA5, ITGAV,
ITGB1, ITGB4, KANK1, KANK2, KARS1, KCTD12, KHDRBS1, KHSRP, KIDINS220, KIF2A, KIFBP, KPNA2, KPNB1, KRT1, KRT10, KRT18, KRT2, KRT31, KRT5, LAMA5, LARP1, LARP1B, LARP4, LARP4B, LARS1,
LASP1, LCP1, LDHA, LDHB, LGALS1, LLGL2, LLPH, LRBA, LRPPRC, LRRC59, LRRK2, LSM12, LSM14A, LSM6, LYAR, MACF1, MAGT1, MAP4, MAPRE1, MARK2, MARS1, MATR3, MCM2, MCM3, MCM5,
MCM6, MDH2, MDM2, MDM4, MDN1, MDP1, ME2, MET, MICU1, MICU2, MIEN1, MLLT3, MOGS, MPHOSPH10, MPO, MPP1, MPV17, MRM1, MRPL12, MRPL13, MRPL15, MRPL18, MRPL2, MRPL22, MRPL23,
MRPL24, MRPL3, MRPL40, MRPL41, MRPL48, MRPL58, MRPL9, MRPS12, MRPS14, MRPS15, MRPS16, MRPS17, MRPS18B, MRPS2, MRPS23, MRPS26, MRPS27, MRPS28, MRPS31, MRPS34, MRPS35, MRPS6, MRPS7, MRPS9, MRTO4,
MSN, MTDH, MTFMT, MTIF3, MTRES1, MTREX, MYBBP1A, MYH10, MYH9, MYL12B, MYL4, MYL6, MYO18A, NAA15, NAA38, NACA, NAF1, NAP1L1, NAPA, NAPG, NARS1, NAT10, NCAPD3, NCBP1, NDUFA2,
NDUFA5, NDUFA9, NDUFB4, NDUFB8, NDUFS3, NDUFV2, NECAP2, NELFE, NELL1, NHP2, NIPSNAP1, NOA1, NOB1, NOC2L, NOC3L, NOC4L, NOLC1, NOM1, NONO, NOP14, NOP16, NOP53, NOP56, NOP58, NOP9,
NPM1, NRDC, NSUN2, NT5C, NUCLEOLIN, NUDT21, NUMA1, NUP155, NUP205, NUP210, NXF1, OLA1, OXR1, PA2G4, PABPC1, PABPC4, PABPN1, PAFAH1B2, PAICS, PARP4, PAXX, PCBP1, PCBP2, PCNA, PDAP1,
PDCD10, PDCD5, PDHB, PDIA6, PDLIM5, PELP1, PES1, PFKL, PFKP, PGAM5, PGK1, PHB1, PHF5A, PHGDH, PHLDA1, PI4KA, PICALM, PIP4K2A, PIP4K2B, PIP4K2C, PKM, PKP3, PLA2G12A, PLCD3, PLK1,
PLRG1, PNN, PNO1, PNPLA6, POLD1, POLDIP3, POLR1A, POLR1C, POLR1G, POLR2A, POLR2B, POLR2C, POLR2E, POLR2I, POLRMT, POP1, PPID, PPP1CA, PPP1R10, PPP2CA, PPP2R1A, PRDX3, PRDX6, PRKCB, PRKDC,
PRMT1, PRMT5, PRP4K, PRPF19, PRPF3, PRPF31, PRPF4, PRPF6, PRPF8, PRPS2, PRPSAP2, PRRC2C, PSMA2, PSMA5, PSMA6, PSMB1, PSMB2, PSMB3, PSMB5, PSMC6, PSMD11, PSMD13, PSMG1, PSMG2, PSPC1,
PTBP1, PTBP3, PTCD3, PTGES3, PTPRD, PTPRF, PTRH2, PUF60, PUM3, PUS1, PYCR3, QARS, QKI, QPCTL, RAB10, RAB11B, RAB35, RAB5C, RAB7A, RABGGTB, RAC1, RAE1, RALY, RANBP9, RAP1B,
RAP2B, RAPGEF1, RARS1, RASAL3, RBBP4, RBFA, RBM10, RBM12, RBM14, RBM15, RBM17, RBM19, RBM25, RBM26, RBM27, RBM3, RBM39, RBM42, RBMX, RCC1, RCC2, RFC1, RFC5, RNF2, RNH1,
RNMT, RNPS1, RPA1, RPA2, RPL10, RPL10A, RPL12, RPL13A, RPL14, RPL15, RPL17, RPL18, RPL19, RPL21, RPL22, RPL23, RPL23A, RPL24, RPL26, RPL26L1, RPL27, RPL27A, RPL28, RPL29, RPL3,
RPL31, RPL32, RPL35, RPL36, RPL36A, RPL37, RPL38, RPL4, RPL5, RPL6, RPL7, RPL7A, RPL8, RPLP1, RPLP2, RPN1, RPS10, RPS11, RPS12, RPS13, RPS14, RPS15A, RPS16, RPS17, RPS18,
RPS19, RPS2, RPS21, RPS23, RPS24, RPS25, RPS26, RPS26P11, RPS27, RPS28, RPS29, RPS3, RPS3A, RPS4X, RPS6, RPS7, RPS8, RPS9, RPSA, RRP12, RRS1, RSL1D1, RSU1, RTCA, RTCB,
RTRAF, RUVBL2, SAP18, SAR1A, SART1, SCML1, SCOC, SCRIB, SDAD1, SEC11A, SEC11C, SEC22B, SEC23B, SEC24C, SEC31B, SEC61B, SEPTIN2, SEPTIN9, SERAC1, SERBP1, SERINC3, SERPINB4, SET, SETD1A, SF1,
SF3A3, SF3B1, SF3B2, SF3B3, SF3B4, SF3B5, SFN, SFPQ, SGPL1, SIPA1, SIRT7, SLC1A3, SLC25A1, SLC25A3, SLC27A2, SLC3A2, SLC7A5, SLIRP, SLTM, SMAP2, SMCHD1, SMURF1, SNAP23, SNCA, SND1,
SNRNP200, SNRNP70, SNRPA, SNRPA1, SNRPB, SNRPB2, SNRPC, SNRPD1, SNRPD2, SNRPD3, SNRPE, SNU13, SOX15, SPCS1, SPCS2, SPCS3, SPIN1, SPRR1A, SPTBN1, SREK1, SRI, SRP14, SRP9, SRPRA, SRPRB,
SRRM1, SRRM2, SRSF1, SRSF11, SRSF2, SRSF3, SRSF5, SRSF6, SRSF7, SRSF9, SSB, SSBP1, SSR4, ST13, STAU1, STIP1, STOM, STON2, STRAP, STT3B, STX4, STXBP3, SUB1, SUGT1, SULT1A2,
SUMO2, SUPT5H, SUSD1, SYNCRIP, SYNE1, TAF1, TAF15, TAF2, TARDBP, TARS1, TARS2, TCIRG1, TCP1, TECR, TFAM, TFB2M, TFRC, TGM2, THBS1, THRAP3, TIA1, TIAL1, TJP1, TK1, TKT,
TLN1, TMEM109, TOE1, TOP1, TOX4, TP53, TPM3, TPR, TRAP1, TRIM28, TRMT112, TRMT2A, TRMT6, TRMT61A, TSLIG1, TSLIG3A, TSLIG3B, TSR1, TTC9C, TTLL12, TUBA4A, TUBB, TUBB4B, TUBB6, TUBG1,
TUBGCP3, TUFM, U2AF1, U2AF2, U2SURP, UBA52, UBC, UBD, UBE2L3, UBE2M, UBE2N, UBE2W, UFL1, UFM1, UPF1, UPF2, USP10, USP15, USP39, USP7, UTP14A, UTP23, UTP3, VANGL1, VAPA,
VASP, VCL, VGF, VPS13A, VPS26A, VPS28, VPS35, WDR26, WDR6, WDR77, XPO1, XRCC5, XRCC6, XRN2, YBX1, YBX3, YES1, YTHDF1, YTHDF2, YWHAB, YWHAE, YWHAG, YWHAH, YWHAQ, YWHAZ,
ZC3H11A, ZC3H15, ZC3H18, ZC3H4, ZC3HAV1, ZCCHC3, ZFP91, ZFR, ZNF326, ZNF787, ZRANB2, ZW10, ZYX

Gene list: RPS15
ribosomal protein S15. Ribosomes, the organelles that catalyze protein synthesis, consist of a small 40S subunit and a large 60S subunit. Together these subunits are composed of 4 RNA species and approximately 80 structurally distinct proteins. This gene encodes a ribosomal protein that is a component of the 40S subunit. The protein belongs to the S19P family of ribosomal proteins. It is located in the cytoplasm. This gene has been found to be activated in various tumors, such as insulinomas, esophageal cancers, and colon cancers. As is typical for genes encoding ribosomal proteins, there are multiple processed pseudogenes of this gene dispersed through the genome. Alternative splicing results in multiple transcript variants. [provided by RefSeq, Apr 2015] (NCBI Entrez Gene Database, 6209)
Link: http://www.ncbi.nlm.nih.gov/gene/6209
